Gene set: Urea cycle and metabolism of amino groups(Homo sapiens)
Species: Homo sapiens
Database: Harmonizome dataset WikiPathways Pathways 2014
Link: http://www.wikipathways.org/instance/WP497_r72142
Set type: pathway

Genes (20):
- GATM (glycine amidinotransferase)
- ASL (argininosuccinate lyase)
- ALDH18A1 (aldehyde dehydrogenase 18 family member A1)
- CPS1 (carbamoyl-phosphate synthase 1)
- ODC1 (ornithine decarboxylase 1)
- PYCR1 (pyrroline-5-carboxylate reductase 1)
- CKM (creatine kinase, M-type)
- GLUD1 (glutamate dehydrogenase 1)
- SMS (spermine synthase)
- ASS1 (argininosuccinate synthase 1)
- ARG2 (arginase 2)
- GAMT (guanidinoacetate N-methyltransferase)
- ARG1 (arginase 1)
- SRM (spermidine synthase)
- OTC (ornithine transcarbamylase)
- PYCR3 (pyrroline-5-carboxylate reductase 3)
- CKB (creatine kinase B)
- NAGS (N-acetylglutamate synthase)
- OAT (ornithine aminotransferase)
- ACY1 (aminoacylase 1)
